Human hepatitis A virus Hu/Costa Rica/CR326/1960: curated Gene Ontology annotations
Source: UniProt-GOA
Evidence codes: ISS sequence or structural similarity

host cell membrane (cellular component, GO:0033644)
- P06442 (Genome polyprotein): located in, ISS
